Gene list: ZNF385B human tf ARCHS4 coexpression
Species: Homo sapiens
Database: Enrichr library ARCHS4 TFs Coexp
Set type: genes whose expression correlates most with the named gene across public RNA-seq samples
Resource: http://amp.pharm.mssm.edu/archs4

Genes (299):
ABCA2, ABCA3, AC006042.8, ACACA, ACP3, ADAM11, ADAM22, ADCY1, ADGRF5, AFF1, AGAP2, AK5, AKAP9, ANKRD13B, ANKRD17, ANKRD34A, ARFGEF3, ARHGAP32, ARHGAP35, ARHGAP6, ARHGEF12, ARHGEF25, ARHGEF7, ASPNAT, ATN1,
ATP1A2, ATP1A3, ATP2A2, ATP2B2, ATP2B3, ATP2C1, ATP8A1, ATP9A, B3GAT1, BAIAP2, BCAM, BRSK1, BRSK2, BSN, C1orf116, C9orf152, CA11, CABP1, CACNA1B, CACNG3, CADM2, CADM3, CADPS2, CALM3, CAMK2A,
CAMK2B, CAMK2N1, CAMKK2, CASKIN1, CASZ1, CEND1, CHD5, CHD6, CHN1, CHRM1, CHRNA2, CLCN4, CLSTN1, CLSTN3, CLVS2, COBL, CPEB3, CPLX1, CPLX2, CRTC1, CTSF, CTXN3, DDN, DIRAS2, DLG2,
DLG4, DLGAP1, DMXL1, DNAH5, DNAJC6, DNM1, DOCK3, DOP1B, ECPAS, EEF1A2, EPN3, FAIM2, FAM163B, FASN, FOXA1, GABBR1, GABRA1, GABRA6, GABRD, GAS7, GNAO1, GPR137, GPR158, GPRIN2, GRHL2,
GRIN1, GRIN2C, GRM5, HCN1, HCN2, HECTD4, HIPK2, HOMER2, HOXA1, HOXA13, HOXB13, HPCA, HPCAL4, HPN, HRH3, IDS, IGF1R, IHH, IQSEC1, IQSEC3, ITPR1, JPH3, JPH4, KCNA1, KCNA2,
KCNC2, KCNJ12, KCNJ4, KCNJ9, KCNQ2, KCNS1, KCNT1, KIAA0513, KIAA1217, KIF1A, KIF1B, KIF5A, KLC2, KLK2, KMT2D, KNDC1, LGI3, LMTK2, LMTK3, LNX1, LONRF2, LRTM2, LYNX1, MAML3, MAP1A,
MAP4, MAPK8IP2, MAPRE3, MARK2, MCF2L, MEN1, MRTFB, MTURN, MYRIP, NAP1L2, NAPB, NAXD, NCDN, NCOA2, NCS1, NDRG2, NDRG4, NETO1, NFIX, NGEF, NKX3-1, NLK, NRGN, NUMA1, NXPH3,
OGDHL, OLFM1, OPCML, PACSIN1, PCDHGC5, PCLO, PDE9A, PHF24, PHYHIP, PI4KA, PITX2, PLA1A, PLEKHH1, PLXNB3, PNMA8B, PPARGC1A, PPFIA2, PPFIA4, PPP2R2C, PPP3R1, PRAC1, PREPL, PRKAR1B, PRKCE, PRKCZ,
PRRC2B, PRRT2, PRUNE2, PSD, PSD3, RAB11FIP4, RAB3A, RAB6B, RALGAPA2, RAP1GAP, RAPGEF4, RAPGEF5, RASGRF1, RBFOX1, RERE, RGS11, RIMS3, RP11-810K23.10, RP5-1187M17.10, RPH3A, RTN3, SCAMP5, SCN1B, SCN2B, SCN4B,
SCN8A, SEPTIN4, SEPTIN5, SH3RF1, SIM2, SIPA1L3, SLC12A5, SLC17A4, SLC17A7, SLC25A23, SLC29A2, SLC6A17, SLC6A7, SLC8A2, SMIM10L2A, SNAP25, SNAP91, SNCB, SNPH, SPATA20, SPDEF, SPON2, SPTAN1, SPTBN1, SPTBN2,
SPTBN4, SRMS, SSTR5, STX1B, STXBP1, STXBP5L, STXBP6, SULT4A1, SV2B, SYBU, SYN1, SYN2, SYNGR1, SYP, SYT1, SYT7, SYTL2, TBC1D9B, TBX3, TCEA3, TDRD1, TEF, TMOD2, TMPRSS2, TOM1L2,
TPPP, TRGV9, TRIB1, TRPM8, TTBK1, TUBB4A, UNC13A, UNC13B, UNC5A, UNC80, USP54, UTRN, VPS13A, VSNL1, VWA2, VXN, WASF3, WNK1, WNK2, YWHAG, ZNF365, ZNF462, ZNF608, ZNF649
